InterPro Predicted Protein Domain Annotations
Organism: Homo sapiens
Source: Harmonizome
Protein domains predicted for gene products based on sequence similarity to known domain signatures

CYB5R5, OXLD1 (Oxidoreductase-like, N-terminal)
MRPL2, RPL8 (Ribosomal Proteins L2, RNA binding domain)
CCDC167 (Coiled-coil domain-containing protein 167)
PTPN22 (Non-receptor tyrosine-protein phosphatase 22)
MRI1 (Methylthioribose-1-phosphate isomerase-like, N-terminal domain)
STARD3 (StAR-related lipid transfer protein 3)
AARS1, AARS2, PTGES3L-AARSD1 (Alanyl-tRNA synthetase, class IIc, N-terminal)
ECT2 (Guanine nucleotide exchange factor Ect2)
NDUFB4 (NADH:ubiquinone oxidoreductase, subunit NDUFB4)
LTF, MELTF, TF (Transferrin-like domain)
MYLK (Telokin/Myosin light chain kinase)
ENPP2 (Ectonucleotide pyrophosphatase/phosphodiesterase family member 2)
VPS16 (Vacuolar protein sorting-associated protein 16)
TRIM21, TRIM27, TRIM31, TRIM7 (Zinc finger, B-box, chordata)
RPL37 (Ribosomal protein L37e, conserved site)
GMPS (GMP synthetase ATP pyrophosphatase domain)
ATP2A2 (Sarcoplasmic/endoplasmic reticulum calcium ATPase 2)
STMP1 (Protein of unknown function DUF4535)
LZTFL1 (Leucine zipper transcription factor-like protein 1)
PAFAH2, PLA2G7 (Platelet-activating factor acetylhydrolase, eucaryote)
SYTL2 (Synaptotagmin-like protein 2)
UBR4 (E3 ubiquitin ligase, UBR4)
GABRA6 (Gamma-aminobutyric-acid A receptor, alpha 6 subunit)
TRPV4 (Transient receptor potential channel, vanilloid 4)
RPL9 (Ribosomal protein L6, alpha-beta domain)
NSMCE1 (Zinc finger, RING-like)
HMGCL (Hydroxymethylglutaryl-CoA lyase, mitochondrial)
MDM2 (Ubiquitin-protein ligase E3 MDM2)
ABAT, AGXT2, ETNPPL, OAT, PHYKPL (Aminotransferase class-III)
EDDM3A (Epididymal secretory protein E3-alpha)
